Gene set: G48414YA
Species: Homo sapiens
Database: Harmonizome dataset GlyGen Glycosylated Proteins
Link: https://glygen.org/glycan/G48414YA
Set type: glycan
Association: protein-ligand (chemical) associations curated from protein association studies
Measurement: association by literature curation

Genes (377):
KRT1, LEPR, CPN2, VNN1, LAMC1, SERPINA5, PRKAA2, C4BPB, DBH, AGT, NEO1, COL6A2, NPTN, LRG1, SEMA4D, A2M, ACE2, CFH, C1S, ITIH2, C6, APOF, C1RL, RNASE1, ASAH1,
HSPG2, F13B, CTSD, CD14, CDHR2, ALPL, FN1, SLC20A1, POSTN, ADGRG6, COL5A1, HGF, LTF, LDLR, MMRN1, CACNA2D1, CALU, CFHR3, FGG, C8B, OSMR, PTPRJ, RHO, SERPINF2, VCAM1,
PDGFRB, ADAMTS13, IGHE, PTPRC, AFM, ICAM2, DKK3, HYOU1, UMOD, ALB, GOLM1, SERPINA10, ADGRD1, ERBB2, SEMA7A, FGFR4, PROCR, COL6A6, F5, SULF1, MDM2, IGHG3, PLXNB2, LCORL, C1R,
F9, CPB2, PGLYRP2, TRAPPC8, IGHG4, ZNF432, F3, ZNF318, APMAP, CXADR, C1QA, SERPINA4, MRC1, ANKRD62, IGHA1, OLFM1, KLK3, ATRN, FETUB, IGFBP3, NRCAM, PODXL, CFB, A1BG, FLRT3,
GPLD1, PRELP, PPP1R21, EPO, FGA, LOX, F11, PECAM1, PDGFB, COL6A1, LGALS3BP, F12, AGRN, TGOLN2, IL1R2, CLCA2, ASGR2, TNN, C4BPA, ORM1, SERPINA3, COPS2, CD44, ITGB3, CD55,
CD46, IGHM, LAMP1, CFI, EFEMP2, DSC2, ITGAV, OIT3, LAMA4, C7, ENPP2, ITIH3, APOD, LAMP2, CLU, FGB, SERPINC1, ADGRF5, SLC3A2, ALCAM, MAN2B2, BCAT2, ACE, LUM, CD163,
GAPDH, EMILIN1, PIGR, COL14A1, PLG, APCS, CELSR2, KLKB1, CNTN3, TNC, SERPING1, CD59, PTPRF, PTPRM, C8A, HEG1, CAT, MAN2A1, OGN, MUC5B, F2, PFKL, LTBP1, GGT1, ORM2,
ITGB1, TCN1, LCP1, SIGLEC8, GLG1, LAMB1, C4B, THBS2, PIP, EHHADH, IKBIP, HGFAC, ADAMDEC1, C9, INHBE, HPX, HOXB3, AFP, ITIH1, LRRC15, DDX11, IL1RN, NELL1, TNFRSF21, OMD,
CFHR2, MMP9, SIGLEC14, SEMA4B, SELENOP, CD69, DPP10, IGHG2, EFNB2, MPO, TM9SF3, CSF1R, GGT3P, AZGP1, PLA2R1, QSOX1, APOB, CLDN18, AEBP1, PZP, FZD4, ITGA5, PROM1, MASP1, AHSG,
GLA, LRP1, HP, CGB3, CDH13, IL33R, PLD4, CD40LG, GP5, PTPRK, PLOD1, MAN2B1, TFRC, EPCAM, BRCA1, ANGPTL4, SERPINF1, ATP1B3, PSAP, IGHA2, NAGA, LAMA2, BCHE, CNDP1, IGHG1,
DPP4, SEZ6L2, SPP1, AMBP, CLN5, ITIH5, C4A, GP1BA, PIK3IP1, APOH, GPNMB, VIL1, FOLR1, PROS1, PTGDS, GBA1LP, KNG1, MINPP1, MGAM, THBS1, RELN, PLXNC1, SCARB2, CEL, SIGLEC5,
GGT2P, DCN, LCAT, PXDN, CFHR4, NAGLU, CNTN4, ART4, CGA, APOC4, ERAP2, ITGA2, FGL2, IGHD, VTN, B3GNT2, FAM20C, SERPINA7, L1CAM, MARCO, CETP, APOM, NRG1, PTK7, AXL,
HELQ, CUBN, IGF2R, BST2, IGDCC4, CP, C5, C3, VWF, CTSL, DSG2, MMRN2, VNN2, CFHR1, SULF2, ADGRL4, TYRO3, IL1RAP, PTPRG, P2RX4, CALB1, MSLN, JCHAIN, ICOSLG, CFHR5,
PROC, SEMA6A, FGFR1, ITIH4, ITM2B, F8, NFASC, COL6A3, FAM20B, ACP3, CR1, SHBG, FSHB, EGFR, FER1L6, SELP, FMOD, IFNAR2, C2, PLD3, KMT5B, ADAMTSL2, PCDH9, M6PR, PLXNB1,
BGN, CD276, CTSC, ANPEP, NBL1, LPA, ADAM15, COL12A1, CADM1, SORT1, SIGLEC7, CD4, BTN1A1, CNTN1, CPQ, MST1, SVEP1, IGFALS, SERPINA6, NTRK2, CPVL, BTD, SERPINA1, PON1, VASN,
SERPIND1, ST3GAL1
